Organism: Homo sapiens
Source: miEAA, NPInter mature

microRNAs (40):
hsa-miR-1227-3p, hsa-miR-1243, hsa-miR-1255b-5p, hsa-miR-1265, hsa-miR-1272, hsa-miR-1322, hsa-miR-15b-5p, hsa-miR-16-1-3p, hsa-miR-186-3p, hsa-miR-190a-5p, hsa-miR-190b-5p, hsa-miR-195-3p, hsa-miR-200b-3p, hsa-miR-200c-3p, hsa-miR-2053, hsa-miR-300, hsa-miR-3126-3p, hsa-miR-3156-5p, hsa-miR-3185, hsa-miR-326, hsa-miR-329-3p, hsa-miR-330-3p, hsa-miR-33a-3p, hsa-miR-362-5p, hsa-miR-381-3p,
hsa-miR-409-3p, hsa-miR-424-5p, hsa-miR-4254, hsa-miR-429, hsa-miR-4291, hsa-miR-4307, hsa-miR-4310, hsa-miR-455-3p, hsa-miR-497-3p, hsa-miR-516b-3p, hsa-miR-568, hsa-miR-569, hsa-miR-629-3p, hsa-miR-643, hsa-miR-655-3p

microRNA set: MTFR1
